# mitochondrial complex IV deficiency nuclear type 7

Organism: Caenorhabditis elegans
Source: Alliance of Genome Resources disease annotations
Evidence codes: IEA electronic annotation

A COX deficiency, benign infantile mitochondrial myopathy that has material basis in homozygous mutation in the COX6B1 gene on chromosome 19q13.12.

Associated genes (1):
- cox-6B (Cytochrome oxidase c subunit VIb): implicated via orthology, IEA based on COX6B1 (Hsa)

Identifier: DOID:0070494
Synonyms: MC4DN7
Parent terms: is a autosomal recessive disease; is a COX deficiency, benign infantile mitochondrial myopathy
